MED22 (Homo sapiens): relations recorded in curated interaction databases

MED22 interacts with AARSD1 (BioGRID) [PMID 33961781]; ACAD11 (BioGRID) [PMID 24981860]; ACTR10 (BioGRID) [PMID 33961781]; AR (IntAct/BioGRID) [PMID 33640491]; ATG16L1 (BioGRID) [PMID 30196744]; BIRC5 (IntAct/BioGRID) [PMID 28514442, 33961781]; BRD2 (BioGRID) [PMID 30554943]; BRD4 (BioGRID) [PMID 30554943, 32416067]; CCNC (IntAct/BioGRID/HPRD) [PMID 15175163, 24981860, 26186194, 28514442, 33961781, 35271311]; CCNF (BioGRID) [PMID 33729478]; CCNH (IntAct) [PMID 33707221]; CDK11B (HPRD) [PMID 15175163]; CDK19 (IntAct/BioGRID) [PMID 15175163, 23602568, 24981860, 26186194, 28514442, 32707033 and 1 more]; CDK7 (IntAct) [PMID 33707221]; CDK8 (IntAct/BioGRID/HPRD) [PMID 15175163, 20098423, 23602568, 24981860, 26186194, 26496610 and 3 more]; DCTN3 (BioGRID) [PMID 33961781]; DCTN4 (BioGRID) [PMID 33961781]; DCTN5 (BioGRID) [PMID 33961781]; DCTN6 (BioGRID) [PMID 33961781]; EPAS1 (BioGRID) [PMID 23275444]; ERCC2 (IntAct) [PMID 33707221]; ERCC3 (IntAct) [PMID 33707221]; FBXO7 (BioGRID) [PMID 27503909, 33961781]; FBXW7 (BioGRID) [PMID 23322298]; GOLM1 (IntAct/BioGRID/HPRD) [PMID 16169070].
MED22 interacts with GTF2A1 (IntAct) [PMID 33707221]; GTF2A2 (IntAct) [PMID 33707221]; GTF2B (IntAct) [PMID 33707221]; GTF2E1 (IntAct) [PMID 33707221]; GTF2E2 (IntAct) [PMID 33707221]; GTF2F1 (IntAct) [PMID 33707221]; GTF2F2 (IntAct) [PMID 33707221]; GTF2H1 (IntAct) [PMID 33707221]; GTF2H2 (IntAct) [PMID 33707221]; GTF2H3 (IntAct) [PMID 33707221]; GTF2H4 (IntAct) [PMID 33707221]; GTF2H5 (IntAct) [PMID 33707221]; HGS (IntAct/BioGRID) [PMID 32296183]; HNRNPH1 (BioGRID) [PMID 26760575]; HTT (IntAct) [PMID 32814053]; MED1 (IntAct/BioGRID/HPRD) [PMID 15175163, 15989967, 20098423, 20133760, 24882805, 24981860 and 2 more]; MED10 (IntAct/BioGRID) [PMID 12584197, 14576168, 14638676, 15175163, 15989967, 24882805 and 5 more]; MED11 (BIND/IntAct/BioGRID/HPRD) [PMID 12584197, 15175163, 24882805, 24981860, 33707221, 33961781 and 1 more]; MED12 (IntAct/BioGRID/HPRD) [PMID 15175163, 20133760, 24981860, 26496610, 33961781]; MED12L (BioGRID) [PMID 24981860, 33961781]; MED13 (IntAct/BioGRID/HPRD) [PMID 15175163, 24981860, 29568061, 33961781]; MED13L (IntAct/BioGRID) [PMID 15175163, 24981860, 33961781]; MED14 (IntAct/BioGRID/HPRD) [PMID 15175163, 24882805, 24981860, 33707221, 33961781, 35271311]; MED15 (IntAct/BioGRID/HPRD) [PMID 15175163, 24882805, 24981860, 33707221, 33961781]; MED16 (IntAct/BioGRID/HPRD) [PMID 15175163, 24882805, 24981860, 33707221, 33961781, 35271311].
MED22 interacts with MED17 (BIND/IntAct/BioGRID/HPRD) [PMID 12584197, 15175163, 24882805, 24981860, 26344197, 33707221 and 2 more]; MED18 (IntAct/BioGRID/HPRD) [PMID 15175163, 20133760, 24882805, 24981860, 28514442, 33707221 and 2 more]; MED19 (IntAct/BioGRID/HPRD) [PMID 14576168, 14638676, 15175163, 24882805, 24981860, 26186194 and 4 more]; MED20 (IntAct/BioGRID/HPRD) [PMID 15175163, 24882805, 24981860, 25281560, 26344197, 33707221 and 2 more]; MED21 (IntAct/BioGRID/HPRD) [PMID 15175163, 22939629, 24882805, 24981860, 28514442, 33707221 and 2 more]; MED23 (IntAct/BioGRID/HPRD) [PMID 15175163, 24882805, 25281560, 26344197, 33707221, 33961781]; MED24 (IntAct/BioGRID/HPRD) [PMID 15175163, 22939629, 24882805, 24981860, 33707221, 33961781 and 1 more]; MED25 (IntAct/BioGRID/HPRD) [PMID 15175163, 24882805, 33707221, 33961781]; MED26 (IntAct/BioGRID/HPRD) [PMID 15175163, 24882805, 24981860, 33961781]; MED27 (BIND/IntAct/BioGRID/HPRD) [PMID 12584197, 15175163, 24882805, 24981860, 33707221, 33961781 and 1 more]; MED28 (IntAct/BioGRID/HPRD) [PMID 15175163, 20133760, 24882805, 24981860, 33707221, 33961781 and 1 more]; MED29 (IntAct/BioGRID/HPRD) [PMID 14638676, 15175163, 24882805, 24981860, 33707221, 33961781 and 1 more]; MED30 (BIND/IntAct/BioGRID/HPRD) [PMID 12584197, 15175163, 24882805, 24981860, 33707221, 33961781 and 1 more]; MED31 (IntAct/BioGRID/HPRD) [PMID 15175163, 24882805, 24981860, 33707221, 33961781, 35271311]; MED4 (IntAct/BioGRID/HPRD) [PMID 15175163, 22939629, 24882805, 24981860, 25281560, 26344197 and 3 more]; MED6 (IntAct/BioGRID/HPRD) [PMID 15175163, 24882805, 24981860, 33707221, 33961781, 35271311]; MED7 (IntAct/BioGRID/HPRD) [PMID 12584197, 15175163, 24882805, 24981860, 26186194, 28514442 and 2 more]; MED8 (IntAct/BioGRID/HPRD) [PMID 12584197, 15175163, 24882805, 24981860, 33707221, 33961781 and 1 more]; MED9 (IntAct/BioGRID/HPRD) [PMID 14638676, 15175163, 24882805, 24981860, 27684187, 33707221 and 2 more]; MNAT1 (IntAct) [PMID 33707221]; MYZAP (BioGRID) [PMID 24981860]; NR3C1 (BioGRID) [PMID 31182584]; NTAQ1 (IntAct/BioGRID) [PMID 32296183]; POLR2A (IntAct/BioGRID) [PMID 24981860, 33707221]; POLR2B (IntAct/BioGRID) [PMID 24981860, 33707221].
MED22 interacts with POLR2C (IntAct/BioGRID) [PMID 24981860, 33707221, 35271311]; POLR2D (IntAct/BioGRID) [PMID 33707221, 35271311]; POLR2E (IntAct/BioGRID) [PMID 24981860, 33707221]; POLR2F (IntAct) [PMID 33707221]; POLR2G (IntAct/BioGRID) [PMID 24981860, 33707221]; POLR2H (IntAct/BioGRID) [PMID 24981860, 33707221]; POLR2I (IntAct/BioGRID) [PMID 24981860, 33707221]; POLR2J (IntAct/BioGRID) [PMID 24981860, 33707221, 33961781]; POLR2K (IntAct) [PMID 33707221]; POLR2L (IntAct) [PMID 33707221]; POLR2M (BioGRID) [PMID 24981860]; PRPS1 (IntAct) [PMID 32814053]; PTGES3L-AARSD1 (BioGRID) [PMID 33961781]; RPAP2 (BioGRID) [PMID 24981860]; SMAD1 (BioGRID) [PMID 27703004]; SMAD2 (BioGRID) [PMID 27703004]; SOX2 (IntAct/BioGRID) [PMID 23667531]; TACC2 (HPRD) [PMID 15175163]; TADA2A (BioGRID) [PMID 20508642]; TBP (IntAct) [PMID 33707221]; TCL1B (IntAct/BioGRID) [PMID 26186194, 28514442, 33961781]; THOC7 (BioGRID) [PMID 12584197]; TP53BP1 (IntAct/BioGRID) [PMID 29656893]; TXNDC9 (IntAct/BioGRID) [PMID 32296183]; WFS1 (IntAct) [PMID 32814053].
MED22 interacts with ZCCHC10 (BioGRID) [PMID 33961781].
MED22 is in a complex with CCNC (CORUM) [PMID 15175163]; CDK19 (CORUM) [PMID 15175163]; CDK8 (CORUM) [PMID 15175163]; MED1 (IntAct/CORUM) [PMID 14576168, 14638676, 14681455, 15175163, 35725906]; MED10 (IntAct/CORUM) [PMID 14576168, 14681455, 15175163, 35725906]; MED11 (IntAct/CORUM) [PMID 14576168, 14638676, 14681455, 15175163, 35725906]; MED12 (CORUM) [PMID 15175163]; MED13 (CORUM) [PMID 14576168, 15175163]; MED13L (CORUM) [PMID 14576168, 15175163]; MED14 (IntAct/CORUM) [PMID 14576168, 14681455, 15175163, 35725906]; MED15 (IntAct/CORUM) [PMID 14576168, 14681455, 15175163, 35725906]; MED16 (IntAct/CORUM) [PMID 14576168, 14681455, 15175163, 35725906]; MED17 (IntAct/CORUM) [PMID 14576168, 14638676, 14681455, 15175163, 35725906]; MED18 (IntAct/CORUM) [PMID 14576168, 14638676, 14681455, 15175163, 35725906]; MED19 (IntAct/CORUM) [PMID 14576168, 14638676, 14681455, 15175163, 35725906]; MED20 (IntAct/CORUM) [PMID 14576168, 14681455, 15175163, 35725906]; MED21 (IntAct/CORUM) [PMID 14576168, 14681455, 15175163, 35725906]; MED23 (IntAct/CORUM) [PMID 14576168, 14681455, 15175163, 35725906]; MED24 (IntAct/CORUM) [PMID 14576168, 14681455, 15175163, 35725906]; MED25 (IntAct/CORUM) [PMID 14576168, 14638676, 14681455, 15175163, 35725906]; MED26 (IntAct/CORUM) [PMID 14576168, 14681455, 15175163, 35725906]; MED27 (IntAct/CORUM) [PMID 14576168, 14681455, 15175163, 35725906]; MED28 (IntAct/CORUM) [PMID 14681455, 15175163, 35725906]; MED29 (IntAct/CORUM) [PMID 14576168, 14638676, 14681455, 15175163, 35725906]; MED30 (IntAct/CORUM) [PMID 14576168, 14681455, 15175163, 35725906].
MED22 is in a complex with MED31 (IntAct/CORUM) [PMID 14576168, 14681455, 15175163, 35725906]; MED4 (IntAct/CORUM) [PMID 14576168, 14638676, 14681455, 15175163, 35725906]; MED6 (IntAct/CORUM) [PMID 14576168, 14681455, 15175163, 35725906]; MED7 (IntAct/CORUM) [PMID 14576168, 14681455, 15175163, 35725906]; MED8 (IntAct/CORUM) [PMID 14576168, 14638676, 14681455, 15175163, 35725906]; MED9 (IntAct/CORUM) [PMID 14681455, 15175163, 35725906]; OPA1 (CORUM) [PMID 14576168].